Relations of Homo sapiens NDUFS5 in curated interaction databases, through Pathway Commons

NDUFS5 interacts with ACAD9 (IntAct/BioGRID) [PMID 24344204, 33961781]; ACTB (BioGRID) [PMID 31536960]; ACTL6B (BioGRID) [PMID 33961781]; AIFM1 (IntAct/BioGRID) [PMID 24344204, 29568061, 33961781]; ALOXE3 (BioGRID) [PMID 33961781]; ARFGAP3 (IntAct) [PMID 32814053]; ARMCX3 (BioGRID) [PMID 31536960]; ATP1B3 (BioGRID) [PMID 26344197]; ATP5F1B (BioGRID) [PMID 31536960]; ATP5F1C (BioGRID) [PMID 31536960]; ATP6V1E1 (BioGRID) [PMID 31536960]; AURKAIP1 (IntAct/BioGRID) [PMID 29568061]; BCKDHA (BioGRID) [PMID 31536960]; BCL7B (BioGRID) [PMID 33961781]; C15orf48 (BioGRID) [PMID 27499296]; C1QBP (BioGRID) [PMID 32877691]; CAPNS2 (BioGRID) [PMID 33961781]; CASP14 (BioGRID) [PMID 33961781]; CCDC90B (BioGRID) [PMID 32877691]; CHCHD4 (IntAct/BioGRID) [PMID 24344204]; CORO1C (BioGRID) [PMID 31536960]; COX6C (BioGRID) [PMID 31536960]; COX7A2 (BioGRID) [PMID 31536960]; COX7A2L (IntAct/BioGRID) [PMID 24344204, 31536960]; COX7C (BioGRID) [PMID 31536960].
NDUFS5 interacts with CPA4 (BioGRID) [PMID 33961781]; CPT1A (BioGRID) [PMID 31536960]; CYC1 (BioGRID) [PMID 31536960]; DIABLO (BioGRID) [PMID 32877691]; DNAJC30 (BioGRID) [PMID 33961781]; ECSIT (IntAct/BioGRID) [PMID 24344204, 33961781]; EIF1AX (BioGRID) [PMID 33961781]; ESR1 (IntAct/BioGRID) [PMID 31527615]; FOXRED1 (IntAct/BioGRID) [PMID 24344204, 25678554]; GOLT1B (IntAct/BioGRID) [PMID 26496610]; GSDMA (BioGRID) [PMID 33961781]; HADHA (BioGRID) [PMID 31536960]; HADHB (BioGRID) [PMID 31536960]; HAL (BioGRID) [PMID 33961781]; HEATR3 (BioGRID) [PMID 35271311]; HSCB (IntAct/BioGRID) [PMID 28380382]; HSP90B1 (BioGRID) [PMID 31536960]; HSPD1 (IntAct/BioGRID) [PMID 29568061]; HTT (IntAct) [PMID 17500595, 32814053]; HUWE1 (IntAct/BioGRID) [PMID 26496610]; IMMP1L (IntAct/BioGRID) [PMID 31617661]; INS (BioGRID) [PMID 32457219]; KPRP (BioGRID) [PMID 33961781]; LAP3 (IntAct/BioGRID) [PMID 24344204]; LORICRIN (BioGRID) [PMID 33961781].
NDUFS5 interacts with LRRC59 (BioGRID) [PMID 31536960]; MANF (BioGRID) [PMID 33961781]; MAPT (IntAct) [PMID 35063084]; METTL15 (BioGRID) [PMID 33961781]; MGST3 (IntAct) [PMID 29568061]; MRM1 (BioGRID) [PMID 29568061]; MT-ND1 (IntAct/BioGRID) [PMID 19688755, 24344204, 33961781]; MT-ND4 (IntAct/BioGRID) [PMID 19688755, 24344204, 33961781]; MT-ND5 (IntAct/BioGRID) [PMID 24344204, 33961781]; MT-ND6 (IntAct/BioGRID) [PMID 24344204]; MTCH2 (BioGRID) [PMID 31536960]; MYC (BioGRID) [PMID 35013218]; MYCN (BioGRID) [PMID 35013218]; MYH9 (BioGRID) [PMID 35271311]; MYL12A (BioGRID) [PMID 31536960]; NDUFA1 (BioGRID) [PMID 33961781]; NDUFA10 (IntAct) [PMID 19688755]; NDUFA11 (IntAct/BioGRID) [PMID 19688755, 24344204]; NDUFA12 (IntAct/BioGRID) [PMID 19688755, 24344204, 33961781]; NDUFA13 (IntAct/BioGRID) [PMID 19688755, 24344204, 33961781]; NDUFA2 (IntAct/BioGRID) [PMID 19688755, 24344204]; NDUFA3 (BioGRID) [PMID 33961781]; NDUFA4 (IntAct/BioGRID) [PMID 19688755, 27499296]; NDUFA5 (IntAct/BioGRID) [PMID 19688755, 24344204]; NDUFA6 (IntAct/BioGRID) [PMID 12611891, 19688755, 24344204, 33961781].
NDUFS5 interacts with NDUFA7 (IntAct/BioGRID) [PMID 19688755, 24344204, 33961781]; NDUFA8 (IntAct/BioGRID) [PMID 19688755, 31536960]; NDUFA9 (IntAct/BioGRID) [PMID 19688755, 24344204, 31536960, 33961781]; NDUFAF1 (IntAct/BioGRID) [PMID 17557076, 24344204, 33961781]; NDUFAF3 (IntAct/BioGRID) [PMID 24344204]; NDUFAF4 (IntAct/BioGRID) [PMID 24344204, 33961781]; NDUFB1 (BioGRID) [PMID 33961781]; NDUFB10 (IntAct/BioGRID) [PMID 19688755, 24344204, 31536960, 33961781]; NDUFB11 (IntAct/BioGRID) [PMID 19688755, 24344204, 28514442, 33961781]; NDUFB3 (IntAct/BioGRID) [PMID 19688755, 33961781]; NDUFB4 (IntAct/BioGRID) [PMID 24344204, 33961781]; NDUFB5 (IntAct/BioGRID) [PMID 19688755, 24344204, 33961781]; NDUFB6 (IntAct/BioGRID) [PMID 24344204, 33961781]; NDUFB7 (IntAct/BioGRID) [PMID 19688755, 24344204, 33961781]; NDUFB8 (IntAct/BioGRID) [PMID 19688755, 24344204, 33961781]; NDUFB9 (IntAct/BioGRID) [PMID 19688755, 24344204, 31536960, 33961781]; NDUFC2 (IntAct/BioGRID) [PMID 19688755, 33961781]; NDUFS1 (IntAct/BioGRID) [PMID 19688755, 24344204, 31536960, 33961781]; NDUFS2 (IntAct/BioGRID) [PMID 19688755, 24344204, 31536960, 33961781]; NDUFS3 (IntAct/BioGRID) [PMID 19688755, 24344204, 27499296, 31536960, 33961781]; NDUFS4 (IntAct/BioGRID) [PMID 19688755, 24344204, 33961781]; NDUFS6 (IntAct/BioGRID) [PMID 19688755, 24344204, 28514442, 31536960, 33961781]; NDUFS7 (IntAct/BioGRID) [PMID 19688755, 24344204, 31536960, 33961781]; NDUFS8 (IntAct/BioGRID) [PMID 19688755, 24344204, 31536960, 33961781]; NDUFV1 (IntAct/BioGRID) [PMID 19688755, 24344204, 31536960, 33961781].
NDUFS5 interacts with NDUFV2 (IntAct/BioGRID) [PMID 19688755, 24344204, 33961781]; NDUFV3 (IntAct/BioGRID) [PMID 19688755, 24344204, 33961781]; NR4A2 (IntAct) [PMID 20195357]; OGDH (BioGRID) [PMID 31536960]; PARL (IntAct/BioGRID) [PMID 31617661]; PDHA1 (BioGRID) [PMID 31536960]; PDHB (BioGRID) [PMID 31536960]; PDK1 (IntAct/BioGRID) [PMID 29568061]; PHB1 (BioGRID) [PMID 31536960]; PHB2 (BioGRID) [PMID 31536960]; PKP1 (BioGRID) [PMID 33961781]; PLEKHA4 (BioGRID) [PMID 31091453]; POF1B (BioGRID) [PMID 33961781]; RAB5C (IntAct/BioGRID) [PMID 26496610]; RAB5IF (BioGRID) [PMID 31536960]; SBSN (BioGRID) [PMID 33961781]; SCCPDH (BioGRID) [PMID 31536960]; SDR9C7 (BioGRID) [PMID 33961781]; SERPINA12 (BioGRID) [PMID 33961781]; SERPINB4 (BioGRID) [PMID 33961781]; SERPINB8 (BioGRID) [PMID 33961781]; SFXN1 (IntAct/BioGRID) [PMID 29568061]; SGSM1 (IntAct) [PMID 32814053]; SLC13A1 (BioGRID) [PMID 18407958]; SLC25A51 (BioGRID) [PMID 32877691].
NDUFS5 interacts with SMPDL3B (BioGRID) [PMID 33961781]; SPATS1 (IntAct) [PMID 32814053]; SURF1 (BioGRID) [PMID 32877691]; TGM1 (BioGRID) [PMID 33961781]; TIMMDC1 (IntAct/BioGRID) [PMID 24344204, 33961781]; TMEM126B (BioGRID) [PMID 33961781]; TMEM70 (IntAct/BioGRID) [PMID 24344204]; TOMM22 (BioGRID) [PMID 31536960]; TOMM40 (BioGRID) [PMID 31536960]; TOMM5 (BioGRID) [PMID 31536960]; TRMT61B (IntAct/BioGRID) [PMID 29568061]; UBC (IntAct) [PMID 26496610]; UBE2O (BioGRID) [PMID 36273042]; UQCRC1 (IntAct/BioGRID) [PMID 24344204, 31536960]; UQCRC2 (BioGRID) [PMID 31536960]; UQCRFS1 (IntAct/BioGRID) [PMID 24344204]; UQCRH (BioGRID) [PMID 31536960]; UQCRQ (BioGRID) [PMID 31536960]; USP11 (BioGRID) [PMID 36490346]; VAPA (IntAct/BioGRID) [PMID 26496610]; VDAC1 (BioGRID) [PMID 31536960]; VDAC2 (BioGRID) [PMID 31536960]; VDAC3 (BioGRID) [PMID 31536960]; WBP4 (BioGRID) [PMID 33961781]; ZRANB1 (BioGRID) [PMID 35944360].
NDUFS5 is affected by FAD (IntAct) [PMID 14681455, 16756485, 16828051, 24344204, 30030361]; FMN(3-) (IntAct) [PMID 14681455, 16756485, 16828051, 24344204, 30030361]; Fe2S2 iron-sulfur cluster (IntAct) [PMID 14681455, 16756485, 16828051, 24344204, 30030361]; Fe4S4 iron-sulfur cluster (IntAct) [PMID 14681455, 16756485, 16828051, 24344204, 30030361]; iron-sulfur cluster (IntAct) [PMID 14681455, 16756485, 16828051, 24344204, 30030361].
NDUFS5 is in a complex with MT-ND1 (IntAct/CORUM) [PMID 12611891, 12941961, 14681455, 15317750, 16756485, 16828051 and 2 more]; MT-ND2 (IntAct/CORUM) [PMID 12611891, 14681455, 15317750, 16756485, 16828051, 24344204 and 1 more]; MT-ND3 (IntAct/CORUM) [PMID 12611891, 14681455, 15317750, 16756485, 16828051, 24344204 and 1 more]; MT-ND4 (IntAct) [PMID 14681455, 16756485, 16828051, 24344204, 30030361]; MT-ND4L (IntAct/CORUM) [PMID 12611891, 14681455, 15317750, 16756485, 16828051, 24344204 and 1 more]; MT-ND5 (IntAct/CORUM) [PMID 12611891, 14681455, 16756485, 16828051, 24344204, 30030361]; MT-ND6 (IntAct/CORUM) [PMID 12611891, 14681455, 15317750, 16756485, 16828051, 24344204 and 1 more]; NDUFA1 (IntAct/CORUM) [PMID 12611891, 14681455, 15317750, 16756485, 16828051, 24344204 and 1 more]; NDUFA10 (IntAct/CORUM) [PMID 12611891, 14681455, 15317750, 16756485, 16828051, 24344204 and 1 more]; NDUFA11 (IntAct/CORUM) [PMID 12611891, 14681455, 16756485, 16828051, 24344204, 30030361]; NDUFA12 (IntAct/CORUM) [PMID 12611891, 14681455, 16756485, 16828051, 24344204, 30030361]; NDUFA13 (IntAct/CORUM) [PMID 12611891, 14681455, 16756485, 16828051, 24344204, 30030361]; NDUFA2 (IntAct/CORUM) [PMID 12611891, 12941961, 14681455, 16756485, 16828051, 24344204 and 1 more]; NDUFA3 (IntAct/CORUM) [PMID 12611891, 14681455, 15317750, 16756485, 16828051, 24344204 and 1 more]; NDUFA4 (CORUM) [PMID 12611891]; NDUFA5 (IntAct/CORUM) [PMID 12611891, 14681455, 16756485, 16828051, 24344204, 30030361]; NDUFA6 (IntAct/CORUM) [PMID 12611891, 12941961, 14681455, 15317750, 16756485, 16828051 and 2 more]; NDUFA7 (IntAct/CORUM) [PMID 12611891, 14681455, 16756485, 16828051, 24344204, 30030361]; NDUFA8 (IntAct/CORUM) [PMID 12611891, 14681455, 15317750, 16756485, 16828051, 24344204 and 1 more]; NDUFA9 (IntAct/CORUM) [PMID 12611891, 12941961, 14681455, 15317750, 16756485, 16828051 and 2 more]; NDUFAB1 (IntAct/CORUM) [PMID 12611891, 14681455, 16756485, 16828051, 24344204, 30030361]; NDUFB1 (IntAct/CORUM) [PMID 12611891, 14681455, 16756485, 16828051, 24344204, 30030361]; NDUFB10 (IntAct/CORUM) [PMID 12611891, 14681455, 16756485, 16828051, 24344204, 30030361]; NDUFB11 (IntAct/CORUM) [PMID 12611891, 14681455, 16756485, 16828051, 24344204, 30030361]; NDUFB2 (IntAct/CORUM) [PMID 12611891, 14681455, 16756485, 16828051, 24344204, 30030361].
NDUFS5 is in a complex with NDUFB3 (IntAct/CORUM) [PMID 12611891, 14681455, 16756485, 16828051, 24344204, 30030361]; NDUFB4 (IntAct/CORUM) [PMID 12611891, 14681455, 16756485, 16828051, 24344204, 30030361]; NDUFB5 (IntAct/CORUM) [PMID 12611891, 14681455, 16756485, 16828051, 24344204, 30030361]; NDUFB6 (IntAct/CORUM) [PMID 12611891, 12941961, 14681455, 16756485, 16828051, 24344204 and 1 more]; NDUFB7 (IntAct/CORUM) [PMID 12611891, 14681455, 16756485, 16828051, 24344204, 30030361]; NDUFB8 (IntAct/CORUM) [PMID 12611891, 14681455, 16756485, 16828051, 24344204, 30030361]; NDUFB9 (IntAct/CORUM) [PMID 12611891, 14681455, 16756485, 16828051, 24344204, 30030361]; NDUFC1 (IntAct/CORUM) [PMID 12611891, 14681455, 15317750, 16756485, 16828051, 24344204 and 1 more]; NDUFC2 (IntAct/CORUM) [PMID 12611891, 14681455, 16756485, 16828051, 24344204, 30030361]; NDUFS1 (IntAct/CORUM) [PMID 12611891, 14681455, 16756485, 16828051, 24344204, 30030361]; NDUFS2 (IntAct/CORUM) [PMID 12611891, 12941961, 14681455, 16756485, 16828051, 24344204 and 1 more]; NDUFS3 (IntAct/CORUM) [PMID 12611891, 12941961, 14681455, 16756485, 16828051, 24344204 and 1 more]; NDUFS4 (IntAct/CORUM) [PMID 12611891, 12941961, 14681455, 16756485, 16828051, 24344204 and 1 more]; NDUFS6 (IntAct/CORUM) [PMID 12611891, 14681455, 16756485, 16828051, 24344204, 30030361]; NDUFS7 (IntAct/CORUM) [PMID 12611891, 12941961, 14681455, 16756485, 16828051, 24344204 and 1 more]; NDUFS8 (IntAct/CORUM) [PMID 12611891, 14681455, 16756485, 16828051, 24344204, 30030361]; NDUFV1 (IntAct/CORUM) [PMID 12611891, 14681455, 16756485, 16828051, 24344204, 30030361]; NDUFV2 (IntAct/CORUM) [PMID 12611891, 12941961, 14681455, 16756485, 16828051, 24344204 and 1 more]; NDUFV3 (IntAct/CORUM) [PMID 12611891, 14681455, 16756485, 16828051, 24344204, 30030361].